Organism: Homo sapiens
Source: miEAA, GO Annotations indirect mature

microRNAs (16):
- hsa-miR-125b-5p
- hsa-miR-15a-5p
- hsa-miR-15b-5p
- hsa-miR-16-5p
- hsa-miR-195-5p
- hsa-miR-2278
- hsa-miR-4270
- hsa-miR-4441
- hsa-miR-4685-5p
- hsa-miR-6731-5p
- hsa-miR-6754-5p
- hsa-miR-6760-5p
- hsa-miR-6837-5p
- hsa-miR-7113-5p
- hsa-miR-8085
- hsa-miR-92a-3p

microRNA set: ribonuclease inhibitor activity (GO:0008428)
